Organism: Bos taurus
Source: Gene Ontology annotations
Aspect: biological process
Evidence codes: IBA biological aspect of ancestor; IDA direct assay; IEA electronic annotation; ISA sequence alignment; ISS sequence or structural similarity

Genes annotated directly (7):
- KCNMB4: involved in, IEA; IBA
- CNGA3 (cyclic nucleotide gated channel subunit alpha 3): involved in, IDA PMID:7512693; IDA PMID:8170936
- KCNMA1: involved in, IEA; ISA PMID:8973172
- KCNB2: involved in, IEA; ISS
- KCNMB1: involved in, IEA; IBA
- KCNJ2: involved in, IEA; ISS
- KCNJ12: involved in, IEA; ISS

Genes annotated directly: involved in, IEA (89):
- ABCC8 (ATP binding cassette subfamily C member 8)
- ABCC9 (ATP binding cassette subfamily C member 9)
- ATP12A (ATPase H+/K+ transporting non-gastric alpha2 subunit)
- ATP1A1 (ATPase Na+/K+ transporting subunit alpha 1)
- ATP1A2 (ATPase Na+/K+ transporting subunit alpha 2)
- ATP1A3 (ATPase Na+/K+ transporting subunit alpha 3)
- ATP1A4 (ATPase Na+/K+ transporting subunit alpha 4)
- ATP1B1 (ATPase Na+/K+ transporting subunit beta 1)
- ATP1B2 (ATPase Na+/K+ transporting subunit beta 2)
- ATP1B3 (ATPase Na+/K+ transporting subunit beta 3)
- ATP1B4 (ATPase Na+/K+ transporting family member beta 4)
- ATP4A (ATPase H+/K+ transporting subunit alpha)
- ATP4B (ATPase H+/K+ transporting subunit beta)
- CNGA4 (cyclic nucleotide gated channel subunit alpha 4)
- HCN1
- HCN2
- HCN3
- HCN4
- KCNA1
- KCNA10
- KCNA2
- KCNA3
- KCNA4
- KCNA5
- KCNA6
- KCNA7
- KCNAB1
- KCNAB2
- KCNAB3
- KCNB1
- KCNC1
- KCNC2
- KCNC3
- KCNC4
- KCND1
- KCND2
- KCND3
- KCNE1
- KCNE2
- KCNE3
- KCNF1
- KCNG1
- KCNG2
- KCNG3
- KCNG4
- KCNH1
- KCNH2
- KCNH3
- KCNH4
- KCNH5
- KCNH6
- KCNH7
- KCNH8
- KCNJ1
- KCNJ10
- KCNJ11
- KCNJ13
- KCNJ14
- KCNJ15
- KCNJ16
- KCNJ3
- KCNJ4
- KCNJ5
- KCNJ6
- KCNJ8
- KCNJ9
- KCNK18
- KCNK5
- KCNK6
- KCNMB2
- KCNMB3
- KCNN1
- KCNN2
- KCNN3
- KCNN4
- KCNQ1
- KCNQ2
- KCNQ3
- KCNQ4
- KCNQ5
- KCNS1
- KCNS2
- KCNS3
- KCNT1
- KCNT2
- KCNU1
- KCNV1
- KCNV2
- TMEM43 (transmembrane protein 43)

Genes annotated directly: involved in, ISS (5):
- CDK2 (cyclin dependent kinase 2)
- CNGA2 (cyclic nucleotide gated channel subunit alpha 2)
- CNGB1 (cyclic nucleotide gated channel subunit beta 1)
- PKD2 (polycystin 2, transient receptor potential cation channel)
- SLC17A7 (solute carrier family 17 member 7)

Further genes annotated to more specific terms (58):
- A0AAF6YHR7
- ABCB8 (ATP binding cassette subfamily B member 8)
- AQP1 (aquaporin 1)
- CCDC51 (coiled-coil domain containing 51)
- FXYD4
- KCNE4
- KCNE5
- KCNK1
- KCNK10
- KCNK12
- KCNK13
- KCNK15
- KCNK16
- KCNK17
- KCNK2
- KCNK3
- KCNK4
- KCNK7
- KCNK9
- LETM1 (leucine zipper and EF-hand containing transmembrane protein 1)
- LRRC26 (leucine rich repeat containing 26)
- LRRC38 (leucine rich repeat containing 38)
- LRRC52 (leucine rich repeat containing 52)
- LRRC55 (leucine rich repeat containing 55)
- LRTM2 (leucine rich repeats and transmembrane domains 2)
- MCOLN1 (mucolipin TRP cation channel 1)
- PKD2L1 (polycystin 2 like 1, transient receptor potential cation channel)
- SLC12A1 (solute carrier family 12 member 1)
- SLC12A2 (solute carrier family 12 member 2)
- SLC12A3 (solute carrier family 12 member 3)
- SLC12A4 (solute carrier family 12 member 4)
- SLC12A5 (solute carrier family 12 member 5)
- SLC12A6 (solute carrier family 12 member 6)
- SLC12A7 (solute carrier family 12 member 7)
- SLC12A8 (solute carrier family 12 member 8)
- SLC12A9 (solute carrier family 12 member 9)
- SLC17A6 (solute carrier family 17 member 6)
- SLC1A3 (solute carrier family 1 member 3)
- SLC24A1 (solute carrier family 24 member 1)
- SLC24A2 (solute carrier family 24 member 2)
- SLC24A3 (solute carrier family 24 member 3)
- SLC24A4 (solute carrier family 24 member 4)
- SLC24A5 (solute carrier family 24 member 5)
- SLC9A1 (solute carrier family 9 member A1)
- SLC9A2 (solute carrier family 9 member A2)
- SLC9A3 (solute carrier family 9 member A3)
- SLC9A4 (solute carrier family 9 member A4)
- SLC9A5 (solute carrier family 9 member A5)
- SLC9A8 (solute carrier family 9 member A8)
- SLC9A9 (solute carrier family 9 member A9)
- SLC9C1 (solute carrier family 9 member C1)
- SLC9D1 (solute carrier family 9 member D1)
- SNAP25 (synaptosome associated protein 25)
- TMEM175 (transmembrane protein 175)
- TMEM38A (transmembrane protein 38A)
- TMEM38B (transmembrane protein 38B)
- TRPM5 (transient receptor potential cation channel subfamily M member 5)
- WNK4 (WNK lysine deficient protein kinase 4)

GO term: potassium ion transport
The directed movement of potassium ions (K+) into, out of or within a cell, or between cells, by means of some agent such as a transporter or pore.
Identifier: GO:0006813
Synonyms: cellular potassium ion transport
Parent terms: is a metal ion transport
Child terms with annotated genes: potassium ion transmembrane transport (153)
